# ETIDOCAINE

Organism: Homo sapiens
Source: Probes & Drugs

Targets (11):
- KCNK3 (potassium two pore domain channel subfamily K member 3): cellular pActivity 4.41
- SCN10A (sodium voltage-gated channel alpha subunit 10): blocker; drug target
- SCN11A (sodium voltage-gated channel alpha subunit 11): blocker; drug target
- SCN1A (sodium voltage-gated channel alpha subunit 1): biochemical pActivity 5.46
- SCN2A (sodium voltage-gated channel alpha subunit 2): biochemical pActivity 5.46
- SCN3A (sodium voltage-gated channel alpha subunit 3): biochemical pActivity 5.46
- SCN4A (sodium voltage-gated channel alpha subunit 4): blocker; drug target
- SCN5A (sodium voltage-gated channel alpha subunit 5): cellular pActivity 4.55
- SCN7A (sodium voltage-gated channel alpha subunit 7): blocker; drug target
- SCN8A (sodium voltage-gated channel alpha subunit 8): blocker; drug target
- SCN9A (sodium voltage-gated channel alpha subunit 9): blocker; drug target
